Organism: Macaca mulatta
Source: Gene Ontology annotations
Aspect: biological process
Evidence codes: IEA electronic annotation; ISS sequence or structural similarity

Genes annotated directly (1):
- NKX3-1 (NK3 homeobox 1): involved in, ISS

Genes annotated directly: involved in, IEA (7):
- F7HJH1
- FGF10 (fibroblast growth factor 10)
- MET (MET proto-oncogene, receptor tyrosine kinase)
- MKS1 (MKS transition zone complex subunit 1)
- PAK1 (p21 (RAC1) activated kinase 1)
- PKD1 (polycystin 1, transient receptor potential channel interacting)
- SLIT2 (slit guidance ligand 2)

Further genes annotated to more specific terms (28):
- BMP4 (bone morphogenetic protein 4)
- COL4A1 (collagen type IV alpha 1 chain)
- CSMD1 (CUB and Sushi multiple domains 1)
- CTSH (cathepsin H)
- CTSZ (cathepsin Z)
- DLL4 (delta like canonical Notch ligand 4)
- EDNRA (endothelin receptor type A)
- ENG (endoglin)
- EPHA2 (EPH receptor A2)
- FGF1 (fibroblast growth factor 1)
- FGF2 (fibroblast growth factor 2)
- FOXD1 (forkhead box D1)
- GDF2 (growth differentiation factor 2)
- HS3ST3A1 (heparan sulfate-glucosamine 3-sulfotransferase 3A1)
- LHX1 (LIM homeobox 1)
- LOC114673061
- NKX2-1 (NK2 homeobox 1)
- NRARP (NOTCH regulated ankyrin repeat protein)
- PAX2 (paired box 2)
- PAX8 (paired box 8)
- PKD2 (polycystin 2, transient receptor potential cation channel)
- SEMA3E (semaphorin 3E)
- SFRP2 (secreted frizzled related protein 2)
- SOX9 (SRY-box transcription factor 9)
- TBX2 (T-box transcription factor 2)
- TIE1 (tyrosine kinase with immunoglobulin like and EGF like domains 1)
- VEGFA (vascular endothelial growth factor A)
- WT1 (WT1 transcription factor)

GO term: branching morphogenesis of an epithelial tube
The process in which the anatomical structures of branches in an epithelial tube are generated and organized. A tube is a long hollow cylinder.
Identifier: GO:0048754
Parent terms: is a tube morphogenesis; is a morphogenesis of a branching epithelium; part of epithelial tube morphogenesis
Child terms with annotated genes: branching involved in blood vessel morphogenesis (9); branching involved in ureteric bud morphogenesis (12); epithelial tube branching involved in lung morphogenesis (5); branching involved in mammary gland duct morphogenesis (2); branching involved in lymph vessel morphogenesis (1)
